Phenotype: normal histone H3-K9 trimethylation at centromere central core during vegetative growth
Species: Schizosaccharomyces pombe
Database: PomBase single-locus phenotype annotations
Description: A cellular process phenotype observed in the vegetative growth phase of the life cycle in which the trimethylation of lysine at position 9 of histone H3 at the centromere central core is normal (i.e. indistinguishable from wild type).
Identifier: FYPO:0008186
Parent terms: is a normal histone H3-K9 methylation at centromere during vegetative growth

Genes whose perturbation gives this phenotype (1):
- dpb4 (DNA polymerase epsilon subunit Dpb4): dpb4delta (deletion, Chromatin immunoprecipitation experiment) PMID:38479839
